# long term potentiation

Organism: Homo sapiens
Source: Harmonizome dataset KEGG Pathways
Set type: pathway
Association: protein-pathway associations from curated pathways
Measurement: association by literature curation

A process that modulates synaptic plasticity such that synapses are changed resulting in the increase in the rate, or frequency of synaptic transmission at the synapse. (Gene Ontology, GO_0060291)

Genes (67):
- CALM2 (calmodulin 2)
- PPP1CC (protein phosphatase 1 catalytic subunit gamma)
- MAPK1 (mitogen-activated protein kinase 1)
- BRAF (B-Raf proto-oncogene, serine/threonine kinase)
- ITPR1 (inositol 1,4,5-trisphosphate receptor type 1)
- GNAQ (G protein subunit alpha q)
- ARAF (A-Raf proto-oncogene, serine/threonine kinase)
- HRAS (HRas proto-oncogene, GTPase)
- PLCB1 (phospholipase C beta 1)
- PPP1CB (protein phosphatase 1 catalytic subunit beta)
- CAMK4 (calcium/calmodulin dependent protein kinase IV)
- PRKACG (protein kinase cAMP-activated catalytic subunit gamma)
- PPP3CA (protein phosphatase 3 catalytic subunit alpha)
- PRKY (protein kinase Y-linked (pseudogene))
- CALML3 (calmodulin like 3)
- CREBBP (CREB binding lysine acetyltransferase)
- CALM1 (calmodulin 1)
- PPP3R1 (protein phosphatase 3 regulatory subunit B, alpha)
- RAP1A (RAP1A, member of RAS oncogene family)
- KRAS (KRas proto-oncogene, GTPase)
- ITPR3 (inositol 1,4,5-trisphosphate receptor type 3)
- PRKX (protein kinase cAMP-dependent X-linked catalytic subunit)
- EP300 (EP300 lysine acetyltransferase)
- CAMK2B (calcium/calmodulin dependent protein kinase II beta)
- MAP2K2 (mitogen-activated protein kinase kinase 2)
- GRIN2C (glutamate ionotropic receptor NMDA type subunit 2C)
- GRIN2A (glutamate ionotropic receptor NMDA type subunit 2A)
- ITPR2 (inositol 1,4,5-trisphosphate receptor type 2)
- PRKCA (protein kinase C alpha)
- PLCB3 (phospholipase C beta 3)
- ATF4 (activating transcription factor 4)
- PPP3R2 (protein phosphatase 3 regulatory subunit B, beta)
- CAMK2D (calcium/calmodulin dependent protein kinase II delta)
- CAMK2G (calcium/calmodulin dependent protein kinase II gamma)
- PPP1R12A (protein phosphatase 1 regulatory subunit 12A)
- PRKACB (protein kinase cAMP-activated catalytic subunit beta)
- RPS6KA6 (ribosomal protein S6 kinase A6)
- RPS6KA2 (ribosomal protein S6 kinase A2)
- GRIN2D (glutamate ionotropic receptor NMDA type subunit 2D)
- CALML6 (calmodulin like 6)
- GRM1 (glutamate metabotropic receptor 1)
- CAMK2A (calcium/calmodulin dependent protein kinase II alpha)
- PLCB2 (phospholipase C beta 2)
- GRM5 (glutamate metabotropic receptor 5)
- MAPK3 (mitogen-activated protein kinase 3)
- GRIA2 (glutamate ionotropic receptor AMPA type subunit 2)
- GRIN1 (glutamate ionotropic receptor NMDA type subunit 1)
- MAP2K1 (mitogen-activated protein kinase kinase 1)
- RPS6KA1 (ribosomal protein S6 kinase A1)
- RAPGEF3 (Rap guanine nucleotide exchange factor 3)
- PRKACA (protein kinase cAMP-activated catalytic subunit alpha)
- CALM3 (calmodulin 3)
- RPS6KA3 (ribosomal protein S6 kinase A3)
- CACNA1C (calcium voltage-gated channel subunit alpha1 C)
- PPP3CC (protein phosphatase 3 catalytic subunit gamma)
- PPP3CB (protein phosphatase 3 catalytic subunit beta)
- RAF1 (Raf-1 proto-oncogene, serine/threonine kinase)
- ADCY8 (adenylate cyclase 8)
- GRIA1 (glutamate ionotropic receptor AMPA type subunit 1)
- ADCY1 (adenylate cyclase 1)
- RAP1B (RAP1B, member of RAS oncogene family)
- NRAS (NRAS proto-oncogene, GTPase)
- PRKCG (protein kinase C gamma)
- PPP1R1A (protein phosphatase 1 regulatory inhibitor subunit 1A)
- PPP1CA (protein phosphatase 1 catalytic subunit alpha)
- PLCB4 (phospholipase C beta 4)
- GRIN2B (glutamate ionotropic receptor NMDA type subunit 2B)
